# regulation of microtubule cytoskeleton organization (GO:0070507)

Organism: Mus musculus
Source: miEAA, GO Annotations indirect mature

microRNAs (122):
mmu-miR-377-3p mmu-miR-9-5p mmu-miR-322-5p mmu-miR-466p-5p mmu-miR-1192 mmu-miR-497a-5p mmu-miR-129-5p mmu-miR-15a-5p mmu-miR-7073-3p mmu-miR-546 mmu-miR-467f mmu-miR-291b-3p mmu-miR-1199-5p mmu-miR-3089-5p mmu-miR-541-5p mmu-miR-133a-3p mmu-miR-101b-3p mmu-miR-26a-5p mmu-miR-335-5p mmu-miR-466l-5p mmu-miR-181a-5p mmu-miR-709 mmu-miR-7b-5p mmu-miR-31-5p mmu-miR-155-5p
mmu-miR-183-5p mmu-miR-425-5p mmu-miR-362-5p mmu-miR-211-5p mmu-miR-1894-5p mmu-miR-6365 mmu-miR-590-3p mmu-miR-669f-3p mmu-miR-132-3p mmu-miR-449b mmu-miR-298-5p mmu-miR-345-3p mmu-miR-34a-5p mmu-miR-1907 mmu-miR-3082-5p mmu-miR-449c-5p mmu-miR-1946a mmu-miR-495-3p mmu-miR-29b-3p mmu-miR-150-5p mmu-miR-466e-5p mmu-miR-350-3p mmu-miR-195a-5p mmu-miR-340-5p mmu-miR-409-3p
mmu-miR-466a-5p mmu-miR-200a-3p mmu-miR-16-5p mmu-miR-532-3p mmu-miR-1195 mmu-miR-329-3p mmu-miR-804 mmu-miR-759 mmu-miR-466d-3p mmu-miR-24-3p mmu-miR-677-5p mmu-miR-3059-5p mmu-miR-29c-3p mmu-miR-5101 mmu-miR-34b-5p mmu-miR-335-3p mmu-miR-362-3p mmu-miR-204-5p mmu-miR-384-3p mmu-miR-466i-5p mmu-miR-466a-3p mmu-miR-205-5p mmu-miR-149-5p mmu-miR-29a-3p mmu-miR-139-5p
mmu-miR-208a-5p mmu-miR-297a-5p mmu-miR-451a mmu-miR-466k mmu-miR-344-3p mmu-miR-1187 mmu-miR-5098 mmu-miR-320-3p mmu-miR-182-5p mmu-miR-466o-3p mmu-miR-449a-5p mmu-miR-34c-5p mmu-miR-466d-5p mmu-miR-466q mmu-miR-466f-3p mmu-miR-494-3p mmu-miR-96-5p mmu-miR-15b-5p mmu-miR-466m-3p mmu-miR-466o-5p mmu-miR-223-3p mmu-miR-544-5p mmu-miR-203-3p mmu-miR-124-3p mmu-miR-706
mmu-miR-1946b mmu-miR-466b-5p mmu-miR-762 mmu-miR-5135 mmu-miR-466i-3p mmu-miR-190a-5p mmu-miR-543-3p mmu-miR-17-5p mmu-miR-665-3p mmu-miR-669b-5p mmu-miR-875-5p mmu-miR-144-3p mmu-miR-466c-5p mmu-miR-669c-3p mmu-miR-200b-3p mmu-miR-5127 mmu-miR-301b-3p mmu-miR-744-5p mmu-miR-148a-3p mmu-miR-27a-3p mmu-miR-136-5p mmu-miR-3106-5p
